Organism: Homo sapiens
Source: Human Phenotype Ontology gene annotations

Genes with this phenotype in their diseases (47):
- ALX3 (ALX homeobox 3): frontorhiny (OMIM:136760)
- ANKRD11 (ankyrin repeat domain 11): KBG syndrome (OMIM:148050)
- ARL6 (ARF like GTPase 6): Bardet-Biedl syndrome 1 (OMIM:209900)
- ATRX (ATRX chromatin remodeler): intellectual disability-hypotonic facies syndrome, X-linked, 1 (OMIM:309580); alpha-thalassemia/impaired intellectual development syndrome, X-linked (OMIM:301040)
- BBS1 (Bardet-Biedl syndrome 1): Bardet-Biedl syndrome 1 (OMIM:209900)
- BCOR (BCL6 corepressor): microphthalmia, syndromic 1 (OMIM:309800)
- BMPR1B (bone morphogenetic protein receptor type 1B): acromesomelic dysplasia 3 (OMIM:609441, 1/1)
- BRAF (B-Raf proto-oncogene, serine/threonine kinase): Noonan syndrome 1 (OMIM:163950)
- CCDC28B (coiled-coil domain containing 28B): Bardet-Biedl syndrome 1 (OMIM:209900)
- CD96 (CD96 molecule): C syndrome (OMIM:211750)
- CHSY1 (chondroitin sulfate synthase 1): Temtamy preaxial brachydactyly syndrome (ORPHA:363417, occasional)
- CPLANE1 (ciliogenesis and planar polarity effector complex subunit 1): orofaciodigital syndrome type 6 (OMIM:277170)
- CRLF1 (cytokine receptor like factor 1): Cold-induced sweating syndrome 1 (OMIM:272430)
- DVL1 (dishevelled segment polarity protein 1): autosomal dominant Robinow syndrome 1 (OMIM:180700)
- ESCO2 (establishment of sister chromatid cohesion N-acetyltransferase 2): Roberts syndrome (ORPHA:3103, very frequent); Roberts-SC phocomelia syndrome (OMIM:268300)
- EZH2 (enhancer of zeste 2 polycomb repressive complex 2 subunit): Weaver syndrome (OMIM:277590)
- FGD1 (FYVE, RhoGEF and PH domain containing 1): Aarskog-Scott syndrome, X-linked (OMIM:305400)
- FGFR3 (fibroblast growth factor receptor 3): Muenke syndrome (OMIM:602849)
- HERC2 (HECT and RLD domain containing E3 ubiquitin protein ligase 2): Prader-Willi syndrome (OMIM:176270, occasional)
- IFT122 (intraflagellar transport 122): cranioectodermal dysplasia 1 (OMIM:218330)
- IGF1R (insulin like growth factor 1 receptor): growth delay due to insulin-like growth factor I resistance (OMIM:270450)
- MAGEL2 (MAGE family member L2): Prader-Willi syndrome (OMIM:176270, occasional)
- MAP2K1 (mitogen-activated protein kinase kinase 1): Noonan syndrome 1 (OMIM:163950)
- MED12 (mediator complex subunit 12): FG syndrome 1 (OMIM:305450)
- MKRN3 (makorin ring finger protein 3): Prader-Willi syndrome (OMIM:176270, occasional)
- MKRN3-AS1 (MKRN3 antisense RNA 1): Prader-Willi syndrome (OMIM:176270, occasional)
- MKS1 (MKS transition zone complex subunit 1): Meckel syndrome, type 1 (OMIM:249000)
- NAA10 (N-alpha-acetyltransferase 10, NatA catalytic subunit): microphthalmia, syndromic 1 (OMIM:309800)
- NOG (noggin): tarsal-carpal coalition syndrome (OMIM:186570, frequent); multiple synostoses syndrome 1 (OMIM:186500)
- NPAP1 (nuclear pore associated protein 1): Prader-Willi syndrome (OMIM:176270, occasional)
- OFD1 (OFD1 centriole and centriolar satellite protein): orofaciodigital syndrome I (OMIM:311200)
- PHGDH (phosphoglycerate dehydrogenase): Neu-Laxova syndrome 1 (OMIM:256520)
- PIK3R1 (phosphoinositide-3-kinase regulatory subunit 1): SHORT syndrome (OMIM:269880)
- PTPN11 (protein tyrosine phosphatase non-receptor type 11): Noonan syndrome 1 (OMIM:163950)
- PWAR1 (Prader Willi/Angelman region RNA 1): Prader-Willi syndrome (OMIM:176270, occasional)
- PWRN1 (Prader-Willi region non-protein coding RNA 1): Prader-Willi syndrome (OMIM:176270, occasional)
- ROR2 (ROR family WNT receptor 2): autosomal recessive Robinow syndrome (OMIM:268310)
- SF3B4 (splicing factor 3b subunit 4): Nager acrofacial dysostosis (OMIM:154400)
- SIN3A (SIN3 transcription regulator family member A): chromosome 15q24 deletion syndrome (OMIM:613406)
- SMAD4 (SMAD family member 4): Myhre syndrome (OMIM:139210)
- SNHG14 (small nucleolar RNA host gene 14): Prader-Willi syndrome (OMIM:176270, occasional)
- SNORD115-1 (small nucleolar RNA, C/D box 115-1): Prader-Willi syndrome (OMIM:176270, occasional)
- SNORD116-1 (small nucleolar RNA, C/D box 116-1): Prader-Willi syndrome (OMIM:176270, occasional)
- TRAF7 (TNF receptor associated factor 7): cardiac, facial, and digital anomalies with developmental delay (OMIM:618164, 6/42)
- TRPV4 (transient receptor potential cation channel subfamily V member 4): Digital Arthropathy-Brachydactyly, Familial (OMIM:606835); autosomal dominant brachyolmia (OMIM:113500)
- WNK3 (WNK lysine deficient protein kinase 3): Prieto syndrome (OMIM:309610)
- WNT5A (Wnt family member 5A): autosomal dominant Robinow syndrome 1 (OMIM:180700)

Further genes annotated to more specific terms (13):
GDF5, BMP2, CANT1, TGDS, CILK1, MEGF8, FLNA, IHH, FLNB, SLC26A2, ALG9, FGFR2, BPNT2

Phenotype: Radial deviation of finger
Bending or curvature of a finger toward the radial side (i.e., towards the thumb). The deviation is at the metacarpal-phalangeal joint, and this finding is distinct from clinodactyly.
Identifier: HP:0009466
Synonyms: Radially deviated fingers; Radially deviated phalanges
Parent terms: is a Deviation of finger; is a Radial deviation of the hand or of fingers of the hand
Child terms with annotated genes: Hitchhiker thumb (7); Radial deviation of the 4th finger (1); Radial deviation of the 3rd finger (2); Radial deviation of the 2nd finger (7)
